ubiquitin-like protein ligase binding (GO:0044389)
Caenorhabditis elegans, WormEnrichr library GO Molecular Function GeneRIF Predicted zscore

Set type: genes predicted for the term from their co-expression with genes already linked to it

Genes (200):
AC3.9 act-2 aly-3 ani-1 asd-1 atg-7 attf-2 B0205.1 B0205.9 B0432.10 B0464.6 bet-2 bltp-2 C01G6.3 C02B10.4 C25A1.1 C27D8.4 C35E7.5 C36E8.4 C39F7.1 C52A11.3 C55B7.3 cam-1 capg-1 ccr-4
cdc-5L cdk-1 cdk-4 cdk-5 cdl-1 cec-5 cec-8 ced-4 ced-9 cfim-2 cfp-1 chdp-1 chmp-7 citk-1 clpf-1 cyk-4 D1007.10 D1054.5 dbd-16 ddx-17 die-1 div-1 dscc-1 dsh-2 E02D9.1
efl-1 efn-4 emb-5 enri-1 epg-2 epic-3 etc-1 F09E10.5 F12D9.2 F12F6.1 F21A9.1 F25B4.3 F25B5.5 F25E5.9 F25H2.12 F26F2.15 F42A6.6 F47G3.3 F54F2.6 F58D5.9 F59A3.12 fcd-2 fsn-1 fzy-1 gfl-1
glt-6 hcp-6 hel-1 hrpa-1 hrpf-2 hrpr-1 hsr-9 htz-1 icp-1 inx-3 isw-1 K03B4.1 K09H11.9 kle-2 knl-1 lelo-2 lex-1 lin-35 lin-53 lin-54 lsd-1 M03D4.5 mcd-1 mcm-2 mcm-3
mcm-7 mdt-17 meg-2 melo-1 mep-1 mtm-3 nono-1 npp-10 npp-27 npp-8 npr-14 nra-1 nrde-3 nurf-1 orc-4 pabp-2 par-2 pbrm-1 pcn-1 phlp-2 picd-1 pig-1 pigo-1 pkhm-2 plk-1
pola-1 pri-1 prp-8 R11.4 rec-1 rha-1 rif-1.1 rpa-2 rsp-2 rsp-6 scc-1 sdc-1 set-1 sgo-1 ska-3 skr-14 smc-3 smk-1 smrd-1 snb-7 snpc-1.4 snr-2 spdl-1 spe-45 spr-5
spt-5 srt-47 sru-42 srx-87 srxa-8 str-208 str-83 str-9 sup-46 swsn-6 swsn-7 szy-20 T05C12.8 T05H10.4 T06A1.6 T07F8.4 T12F5.2 T19H12.2 T21H3.5 T28C6.5 taf-9 tam-1 tba-1 tbb-1 tmem-107
top-2 tost-1 ubc-3 ubh-2 ulp-2 unc-37 ung-1 W01C8.1 xpo-1 Y105C5A.21 Y17D7B.5 Y37E11AL.3 Y43B11AR.3 Y49A3A.3 Y54E10BL.1 Y57A10A.37 Y57E12AL.3 Y71F9AL.8 Y79H2A.3 zen-4 ZK1010.2 ZK1053.4 ZK1320.14 znf-236 ztf-29
